# GOBP_MODIFICATION_DEPENDENT_MACROMOLECULE_CATABOLIC_PROCESS

Organism: Mus musculus
Source: MSigDB 2026.2.Mm, GO biological process

modification-dependent macromolecule catabolic process

Members (792):
Rnf139, Huwe1, Elob, Sh3bgrl, Trim38, Cdk7, Pramel26, Rnf4, Fbxw5, Trim30b, Sqstm1, Birc2, Atxn3, Dcaf12, Epm2a, Plk1, Cul4b, Fem1c, Ins1, Ntan1, Svip, Fbxl18, Kctd10, Pam, Socs7,
Ndfip2, Dcaf1, Trip12, Usp10, Prkn, Tsg101, Pramel42, Wdr81, Ubl4a, Psma2, Smarcc1, Nlrp4a, Smurf2, Pramel15, Rnf19a, Vps4a, Ubap1l, Fbxl4, Ddit3, Ascc2, Usp38, Tnfaip1, Usp9x, Ubxn7, Ubxn11,
Fbxo7, Src, Styx, Hspbp1, Anks1, Gcn1, Trim9, Cul5, Trib3, Fbxl22, Pramel38, Fem1a, Ubr1, Shh, Ube2h, Ywhag, Zfand2a, Chfr, Csnk1a1, Pramel30, Rnf145, Kctd5, Pramel53, Hecw1, Ubqln1,
Kbtbd7, Set, Ube2l6, Anapc4, Psmb10, Klhl26, Eif3h, Trim30a, Vps37c, Otub1, Gba1, Pramel7, Bag6, Uhrf1, Cdc27, Ncoa3, Gid4, Rc3h2, Wdr20rt, Cul7, Marchf8, Rnf43, Agbl4, Ube3b, Pramel24,
Fbxl15, Klhl25, Usp31, Rnf40, Klhl13, Dcaf13, Hamp2, Laptm5, Asb7, Pten, Klhl3, Kctd2, Adrm1, Agt, Cops3, Trim71, Klhl17, Kctd21, Bcap29, Ttc3, Ube4b, Klhdc2, Epg5, Mta1, Rxra,
Fau, Trim72, Mib1, Cdkn2a, Apc2, Anapc15, Kat5, Fbxl12, Uba1, Rnf14, Pramel16, Fbxo8, Pbk, Sufu, Paqr3, Pramel23, Klhl1, Topors, Asb18, Pramel18, Rpl5, Anapc10, Wwtr1, Klhl20, Arrdc1,
Ipp, Ins2, Cbfa2t3, Ube2g1, Fbxw11, Rnf151, Lztr1, Chmp1a, Fbxl6, Psmb11, Trim25, Prkca, Armc8, Ecrg4, Fbxl5, Cul4a, Rnf7l, Smurf1, Mapk3, Ube2i, Rbbp6, Rps7, Dtx4, Hspa1a, Pramel47,
Rps27a, Asb2, Marchf6, Usp22, Peli1, Armc5, Tdpoz4, Kat2a, Trim2, Ubqlnl, Dtl, Siah1a, Uba52, Vps4b, Naa30, Ube3a, Fzr1, Plk2, Tmem129, Ubxn2a, Nhlrc1, Fbxo46, Ogt, Csnk2b, Klhl6,
Rnf217, Fbxw4, Appbp2, Rbx1, Pramel40, Rad23b, Araf, Igf2bp2, Pramel1, Rnf26, Psmd6, Rnf166, Klhl4, Klhl7, Znrf2, Siah1b, Axin2, Chmp6, Ate1, Tdpoz8, Fbxo48, Kif14, Pramel22, Apc, Gsk3a,
Pcnp, Cdk1, Fbxo44, Trim26, Snhg15, Psmd14, Pramel29, Cdc20b, Ube3c, Rnf8, Tbl1x, Rnf125, Pmp22, Dvl1, Oog1, Socs5, Kat2b, Pramel45, Cnot4, Fbxo2, Hfe, Fbxo10, Klhl23, Rnf34, Fnip1,
Rragc, Psmc6, Rnf170, Rnf144b, Park7, Taf9, Akirin2, Gid8, Tgfb1, Kbtbd3, Ankrd9, Flcn, Ube2d3, Rnf168, Ubqln4, Axin1, Uba6, Ube2k, Gsk3b, Clec16a, Mapk8, Hectd3, Pramel28, Psmb2, Glmn,
Trpc4ap, Fbxo6, Amn1, Anapc7, Fbxw7, Klhl12, Prickle1, Ube2g2, Klhdc10, Rara, Chmp4c, Anapc1, Xbp1, Rmnd5b, Rnf146, Usp28, Psma8, Dtx3, Trim28, Nop53, Itch, Trim63, Fbxl3, Snf8, Rbck1,
Cdc34b, Rhobtb3, Cdc20, Pramel19, Uchl1, Ufd1, Herc2, Gna12, Ube2u, Tnfaip3, Fbxl13, Plaa, Cul9, Psma4, Ccdc22, Oog3, Asb14, Rad23a, Hsp90ab1, Smad3, Agap3, Hdac6, Prkaa1, Fbxo24, Liat1,
Fbxo38, Skp1, Socs2, Cdc26, Rlim, Psmc2, Wwp1, Rps6kb1, Crbn, Anapc2, Commd1, Ascc3, Ghr, Wdr77, Rnf19b, Trib2, Fbxl9, Fbxl14, Klhl42, Dmac2, Klhl18, Usp26, Ubr2, Psma5, Psmd8,
Rnf41, Herc6, Keap1, Rpgr, Vps28, Cul1, Rnf20, Cbx4, Lrrc58, Psmc5, Ubd, Rnf123, Klhl8, Ddrgk1, Spopl, Gipc1, Sirt2, Psmd4, Pramel35, Psmd10, Pcyox1l, Fbxw8, Rffl, Znrf3, Ube2w,
Psmf1, Chmp3, Fbxo31, Ubr4, Nhlrc3, Otud7a, Pabir1, Klhl28, Sirt1, Klhl22, Bmal1, Epo, Traf4, Ambra1, Nkd2, Zswim8, Ube2j2, Spsb4, Usp7, Psmb5, Sumo2, Trib1, Rnf122, Psma3, Psmd2,
Wdr26, Ubr3, L3mbtl3, Ubqln2, Pabir2, Lonp1, Pja1, Uchl4, Ube2a, Adrm1b, Rpl11, Rnf185, Ube2n, Nub1, Stam, Btrc, Det1, Naglu, Cul2, L3mbtl1, Mtor, Pja2, Nedd8, Fbxl19, Klhl30,
Lrrc75a, Sirt6, Fbxo39, Ube2z, Tdpoz9, Syvn1, Rnf167, Nlrp4e, Jak2, Ivns1abp, Plk3, Rnf213, Rack1, Dcst1, Egf, Epor, Rab40b, Fbxl2, Psmb7, Rab40c, Rnf10, Dab2, Trip4, Zdhhc9, Ccin,
Ube2b, Nploc4, Zranb1, Desi1, Rnf115, Fbxo42, Fbxo17, Dnajb2, Ubxn1, Rhobtb2, Bbs7, Maea, Ranbp9, Cop1, Kctd13, Klhdc1, Psmd7, Anapc11, Nfe2l2, Rnf26rt, Sharpin, Klhl36, Pabpn1, Chmp2a, Klhl41,
Psmd1, Pias1, Spopfm2, Wnt1, Tbx21, Ube2r2, Csnk1d, Csnk2a2, Nlrp4c, Edem3, Sgta, Tdpoz3, Fbxl21, Arih2, Fbxl20, Nemf, Foxf2, Rmnd5a, Psma7, Kbtbd8, Znrf4, Qrich2, Cbl, Get4, Trim32,
Map1a, Pcyox1, Stub1, Anapc13, Ube2f, Otud5, Zfand2b, Ark2n, Foxo4, Akt1, Klhl15, Gan, Rnf180, Psmc1, Vps25, Spsb3, Ccar2, Fbxl7, Ankib1, Klhl38, Pml, Wwp2, Klhl10, Ubl7, Il33,
Ubc, Mapkap1, Psen1, Prmt6, Ube2c, Sumo1, Zmpste24, Cd2ap, Hamp, Trim67, Tollip, Derl1, Psmb9, Os9, Ubr5, Bcap31, Vcp, Usp44, Tgfb1i1, Zyg11b, Trp53inp2, Rnf126, Znrf1, Wac, Herc4,
Hecw2, Uchl3, Sumo3, Rnf7, Ercc8, Psma6, Kbtbd6, Klhl9, Otud7b, Klhl21, Anapc5, Nccrp1, Zfp598, Myc, Psmb1, Nlrp4f, Rnf11, Ranbp10, Rnf5, Eif2ak3, Chmp7, Ufl1, Aurka, Fbxo22, Fem1b,
Herpud1, Cdc34, Pabpn1l, Ccnf, Ctnnb1, Nedd4l, Tdpoz2, Ube2d1, Nedd4, Cblc, Rnf111, Uba1y, Spsb2, Pramel25, Caml, Fbxl8, Siah2, N4bp1, Dtx2, Spsb1, Tmem168, Pramel41, Cdc16, Chmp2b, Riok3,
Kbtbd2, Anapc16, Ppp2cb, Siah3, Znrd2, Disc1, Gclc, Fbxl17, Asb11, Arel1, Wnt10b, Rnf114, Ptpn23, Dtx3l, Trim13, Psmb8, Tlk2, Arrb2, Fbxo27, Traf7, Kbtbd12, Usp25, Ube2l3, Ccdc6, Ube3d,
Klhl11, Klhl32, Ubxn2b, Tdpoz5, Hectd1, Atm, Ltn1, Tut4, Rnf181, Csnk1e, Fbxo11, Abce1, Ptk2, Zfp574, Pramel43, Tbl1xr1, Rchy1, Fbxo3, Fbxo28, Trim45, Psmd13, Faf2, Xaf1, Mtm1, Chmp5,
Fbxo32, Rnf216, Clock, Fhit, Ube2v2, Sh3rf2, Dis3l2, Psmc4, Ubap1, Psmc3, Chmp1b, Psmb4, Ppp1r11, Bfar, Klhl35, Agtpbp1, Usp35, Klhdc3, Trim39, Bap1, Cdc23, Psmd3, Dmwd, Bag5, Ube4a,
Uchl5, Oog2, Spop, Arih1, Lrrk2, Dtx1, Ube2dnl2, Kctd17, Hace1, Pcbp2, Pramel51, Ube2d2a, Cul3, Klhl29, Senp1, Gabarap, Zfp418, Pramel31, Psmd11, Psma1, Tut1, Ptk2b, Psmb6, Vhl, Pdcl3,
Edem1, Hspa1b, Ube2d2b, Isg15, Psmb3, Phf20l1, Rnf6, Lats1, Ppp2r5c, Fbxo45, Rnf25, Tent4a, Fem1al, Ulk1, Map3k1, Vps37d, Socs4, Pramel44, Enc1, Hipk2, Klhl2, Ccdc65, Uba7, Klhl40, Mylip,
Psen2, Lnx1, Amfr, Asb1, Tdpoz1, Trf, Mkrn2, Ubqln3, Fbxo4, Tut7, Eloc, Fbxl16, Nsfl1c, Nlrp4b, Rc3h1, Map3k7, Trim58, Tent4b, Kcmf1, Rybp, Vps37a, Ube2dnl1, Pramel33, Trim36, Elobl,
Rnf186, Srms, Usp14, Zer1, Arrb1, Clu, Pramel14, Klhl24, Trim3, Cacul1, Ddb1, Xpo1, Stk33, Trim31, Asb16, Kctd6, Smad6, Ndfip1, Vps36, Skp2, Vps37b, Asb9, Mapk9, Usp5, Ubb,
Afg2b, Spopfm3, Rnf144a, Pramel21, Rpl23, Ppp3ca, Pramel11, Kif12, Ttc36, Ube2s, Mdm2, Atg7, Dcaf11, Dda1, Fbxo9, Pramel46, Rnf187

Exact source: GO:0043632
